YPT7
Saccharomyces cerevisiae, YeastEnrichr library PPI Hubs BioGRID 2018

Set type: interaction partners of the named gene

Genes (105):
- PEP8 (retromer subunit PEP8)
- MUK1 (guanine nucleotide exchange factor MUK1)
- ATG2 (Atg2p)
- FBA1 (fructose-bisphosphate aldolase FBA1)
- PLN1 (Pln1p)
- MON1 (guanine nucleotide exchange factor MON1)
- SEC17 (alpha-soluble NSF attachment protein SEC17)
- YSC84 (Ysc84p)
- SEC24 (COPII subunit SEC24)
- YPT10 (Rab family GTPase YPT10)
- MSB3 (Rab GTPase-activating protein MSB3)
- SNF4 (AMP-activated serine/threonine-protein kinase regulatory subunit SNF4)
- YIP4 (Yip4p)
- HSP82 (Hsp90 family chaperone HSP82)
- GND1 (phosphogluconate dehydrogenase (decarboxylating) GND1)
- VPS30 (beclin 1)
- ERG27 (3-keto-steroid reductase)
- MRS6 (GTPase-activating protein MRS6)
- ATG9 (autophagy protein ATG9)
- VPS3 (CORVET complex subunit VPS3)
- ATG27 (Atg27p)
- SRO9 (Sro9p)
- AIM17 (Aim17p)
- VPS35 (retromer subunit VPS35)
- IPP1 (inorganic diphosphatase IPP1)
- PEP5 (tethering complex subunit PEP5)
- MET6 (5-methyltetrahydropteroyltriglutamate-homocysteine S-methyltransferase)
- VRP1 (Vrp1p)
- ADO1 (adenosine kinase)
- SER33 (phosphoglycerate dehydrogenase SER33)
- PRE10 (proteasome core particle subunit alpha 7)
- ATG11 (autophagy protein ATG11)
- AYR1 (acylglycerone-phosphate reductase)
- ULP1 (SUMO protease ULP1)
- VPS21 (Rab family GTPase VPS21)
- YPT53 (Rab family GTPase YPT53)
- GYP1 (GTPase-activating protein GYP1)
- VAM7 (Vam7p)
- SEC13 (GTPase-activating protein SEC13)
- SEC23 (GTPase-activating protein SEC23)
- PGK1 (phosphoglycerate kinase)
- NAB2 (mRNA-binding protein NAB2)
- VPS34 (phosphatidylinositol 3-kinase VPS34)
- CMK1 (calmodulin-dependent protein kinase CMK1)
- PKH2 (serine/threonine protein kinase PKH2)
- YCF1 (ATP-binding cassette glutathione S-conjugate transporter YCF1)
- YIF1 (protein transporter YIF1)
- PET9 (ADP/ATP carrier protein PET9)
- TGL1 (sterol esterase)
- IDH2 (isocitrate dehydrogenase (NAD(+)) IDH2)
- VPS16 (tethering complex subunit VPS16)
- TAL1 (sedoheptulose-7-phosphate:D-glyceraldehyde-3-phosphate transaldolase TAL1)
- ADH1 (alcohol dehydrogenase ADH1)
- VAM3 (SNAP receptor VAM3)
- MDH3 (malate dehydrogenase MDH3)
- ILV5 (ketol-acid reductoisomerase)
- PHB1 (prohibitin subunit PHB1)
- CDC10 (septin CDC10)
- BEM1 (phosphatidylinositol-3-phosphate-binding protein BEM1)
- ATG23 (Atg23p)
- IVY1 (Ivy1p)
- SSB2 (Hsp70 family ATPase SSB2)
- GRE2 (methylglyoxal reductase (NADPH-dependent) GRE2)
- LSP1 (lipid-binding protein LSP1)
- DAP1 (Dap1p)
- ATG18 (phosphoinositide binding protein ATG18)
- PUF2 (Puf2p)
- YPR127W (pyridoxine 4-dehydrogenase)
- ISR1 (putative protein kinase ISR1)
- YPT7 (Rab family GTPase YPT7)
- ASC1 (40S ribosomal protein RACK1 ASC1)
- YOP1 (Yop1p)
- VMA13 (H(+)-transporting V1 sector ATPase subunit H)
- GDI1 (Gdi1p)
- VPS15 (ubiquitin-binding serine/threonine protein kinase VPS15)
- ATG14 (Atg14p)
- FUM1 (fumarase FUM1)
- HOM6 (homoserine dehydrogenase)
- VPS41 (Vps41p)
- MSB4 (Rab GTPase-activating protein MSB4)
- ATG8 (ubiquitin-like protein ATG8)
- CCZ1 (Ccz1p)
- TPK3 (cAMP-dependent protein kinase catalytic subunit TPK3)
- POR1 (porin POR1)
- PEP4 (proteinase A)
- PEP3 (tethering complex subunit PEP3)
- EHT1 (medium-chain fatty acid ethyl ester synthase/esterase)
- SBP1 (Sbp1p)
- VPS29 (retromer subunit VPS29)
- TSC10 (3-dehydrosphinganine reductase)
- GYP8 (GTPase-activating protein GYP8)
- PHO85 (cyclin-dependent serine/threonine-protein kinase PHO85)
- YIP1 (transporter YIP1)
- VAM6 (Vam6p)
- KES1 (oxysterol-binding protein KES1)
- YPT52 (Rab family GTPase YPT52)
- LYS20 (homocitrate synthase LYS20)
- VPS33 (tethering complex ATP-binding subunit VPS33)
- CAP2 (F-actin-capping protein subunit beta)
- KXD1 (Kxd1p)
- HAC1 (transcription factor HAC1)
- BMH2 (14-3-3 family protein BMH2)
- RPP0 (60S ribosomal protein uL10 RPP0)
- YMR027W (putative methyltransferase)
- TDH3 (glyceraldehyde-3-phosphate dehydrogenase (phosphorylating) TDH3)
